Relations of Homo sapiens NAP1L5 in MSigDB transcription factor motif sets, through Pathway Commons

NAP1L5 has its expression controlled by CDC5L; DBP; FOXF2; FOXO4; HNF1A; HOXA9; MAFG; MEIS1; NFE2L1; REPIN1; SREBF1; TEAD1.